Organism: Homo sapiens
Source: ChEA3 tissue library, skin
Content: genes co-expressed with the factor in samples of this tissue

Co-expressed genes (300):
TUBA1A, PTN, DPYSL5, LRRC55, HNRNPUP1, POU3F2, SOX1, TTYH1, PRTG, POU3F4, RFX4, GBX2, CRB2, KLHDC8A, EN2, SOX11, NCAN, RP11-216N14.5, CNTFR, GNG2, SOX3, CELF3, GLI3, IGDCC3, NES,
EPCIP, ILDR2, CTNND2, TMEM151B, RP1-161N10.1, SPSB4, SEMA5B, CPNE4, PCDH8, PCDH19, EFCC1, RGMA, CNPY1, POU3F3, USP22, PCDH15, TOX3, PREX1, PEG10, DCC, SMOC1, APC2, LRRC4B, ST8SIA2, REV3L,
LRRTM3, IGFBPL1, PTPRZ1, BASP1P1, GSX1, PNMA2, KCNC1, ZNF521, PLCH1, ARID5B, BTBD17, TP53BP1, FAM114A1, TRAPPC13P1, DNAJC3, PTPRN2, UBE4A, MARCKS, TTC28, TAAR3P, NEUROG2, SEPTIN2, PAX5, TMEM263, FREM1,
EHBP1, LUM, DTX4, PHACTR2, SEC31A, WSCD1, LPL, SEC22B, SNX2, ST6GALNAC5, PXK, GXYLT1P3, RP11-64K7.1, CHP1, HMGN2P6, SIPA1L2, RAP2B, EEF1A1P8, CRMP1, TSPAN18, EML4, VEZF1, CACNG4, SHC3, BICC1,
BCLAF1, SAR1A, EEF1A1P14, RP11-553P9.1, NXPH1, DDX5, SCRT1, CDK7P1, MIER1, TSC1, NHSL2, RNF150, DPYSL2, MAPK10, SRSF6, EEF1A1P28, FXYD6, GREB1L, CNN3, PAFAH1B2, RP11-439L8.2, SPATA13, RPS16P9, RP5-988G15.1, PRMT8,
DCHS1, TSPAN11, CHD9, RP11-762I7.5, EIF4EP2, CTTN, FKBP7, NKAIN4, RAPGEF6, PTEN, KCNH8, CAPZA1, ZIC1, TTC21B, DHRS3, FAM171B, SF3B1, RAET1K, PIP4K2A, RP11-611O2.3, EEF1GP1, DBX1, DOCK1, CTD-2158P22.1, TWSG1,
COPB2, PCM1, QTMAN, EEF1A1P2, GAPDHP64, SCP2, APLP1, UBE2E3, MTBP, RP11-288E14.2, RP11-69L16.5, CTC-398G3.6, C6orf62, SBF2, EID1, TXLNA, NCKAP5, ZNF532, MOB1A, SORBS2, SPCS2P4, BNC2, SEPTIN3, SCFD1, SH3BGRL,
CTD-2063L20.1, AC093107.7, SNX5P1, TMSB15A, EYA3, KIDINS220, CCDC177, HSP90AA6P, TBX15, GAPDHP71, LY6H, RP11-113A11.1, COL2A1, MLC1, TTC3, EEF1A1P38, GPR161, PIK3R3, ATL3, ARHGAP21, CBX5, TMEM121B, ENPP2, SLC25A5P1, KCNQ2,
RP11-12M9.4, RP11-557J10.3, RP11-93I21.2, C11orf58, PTPRD, CDC42P3, MAP7D3, SALL1, RPL21P7, FABP7, RPL3P5, GLT8D2, SEPTIN11, ADGRL2, LRIG3, SLC39A9, GAPDHP73, PDS5B, FTLP2, RPL7P51, AC006445.7, ABCA1, HELZ, LRIG1, MTR,
ZNF516, RP11-267J23.1, STAG1, ACTBP9, ZFX, ZNF737, CEP192, HIPK2, CD44, BLTP3B, LYL1, RUNX1T1, PBX1, RP11-111F16.2, GOLGB1, RPL15P3, RPL3P1, CALU, TRIP11, RP11-247I13.3, MMADHC, AC018738.2, KIF1B, FTLP3, CDK4P1,
MSI1, TLK1, ANKRD36BP1, FNDC3B, PRH1, CAMK2D, PDGFRA, TOX, SENP5, MYL12BP2, HUNK, TVP23A, RP11-100N21.1, SEMA5A, MAGI1, MSH3, C1GALT1C1, FNDC3A, GOLM2, ACTG1P21, GAPDHP74, FUT8, FKBP1C, FTL, PPP2R5C,
UBBP3, DPYSL4, MYLK, ARB2A, RPL36AP15, PCDHGA3, PKIG, TMEM169, PCDH18, ZNF423, GREB1, PSD3, PBRM1, RPS3AP32, ITSN1, TSPYL1, SEMA3A, RPS23P2, PDHB, ACTG1P19, RP11-481K9.4, GAPDHP70, RHOBTB3, GAPDHP21, CH17-12M21.1

Transcription factor: TCF12 (transcription factor 12)
